Organism: Homo sapiens
Source: Human Reference Atlas ASCT+B tables
Organ: allen brain
References: Siletti, Kimberly et al. 2022. "Transcriptomic diversity of cell types across the adult human brain." bioRxiv. https://doi.org/10.1101/2022.10.12.511898; https://doi.org/10.1101/2022.10.12.511898

Gene markers (3):
- ITGAX (integrin subunit alpha X)
- LINC00278 (long independently transcribed non-coding RNA 278)
- SCIN (scinderin)

Cell type: Mgl_6, allen brain
Located in: brain
